GO term: acetylcholine catabolic process
Species: Sus scrofa
Database: Gene Ontology annotations
Description: The chemical reactions and pathways resulting in the breakdown of acetylcholine, the acetic acid ester of the organic base choline.
Identifier: GO:0006581
Synonyms: acetylcholine breakdown; acetylcholine catabolism; acetylcholine degradation
Parent terms: is a acetylcholine metabolic process; is a catabolic process
Aspect: biological process
Evidence codes: IBA biological aspect of ancestor

Genes annotated directly (1):
- ACHE (acetylcholinesterase): involved in, IBA
